Regulator: Pou3f2 (POU domain, class 3, transcription factor 2)
Species: Mus musculus
Database: RegNetwork

Targets (648):
Cited1, Mir1192, Mir1195, Mir130c, Mir145b, Mir1892, Mir1895, Mir1896, Mir1898, Mir1899, Mir1900, Mir1903, Mir1904, Mir1906-1, Mir1928, Mir1931, Mir1938, Mir1946b, Mir1951, Mir1954, Mir1956, Mir1962, Mir1963, Mir1971, Mir2137,
Mir2139, Mir21b, Mir30f, Mir344i, Mir3473a, Mir3473b, Mir378b, Mir3963, Mir3967, Mir3968, Mir3970, Mir432, Mir451a, Mir451b, Mir453, Mir466q, Mir467f, Mir467g, Mir467h, Mir484, Mir5098, Mir5101, Mir5104, Mir5106, Mir5108,
Mir5110, Mir5112, Mir5113, Mir5116, Mir5118, Mir5119, Mir5120, Mir5121, Mir5123, Mir5130, Mir5131, Mir546, Mir568, Mir6236, Mir6239, Mir6240, Mir6244, Mir6335, Mir6336, Mir6337, Mir6339, Mir6341, Mir6344, Mir6346, Mir6349,
Mir6350, Mir6351, Mir6352, Mir6355, Mir6356, Mir6358, Mir6359, Mir6361, Mir6363, Mir6364, Mir6368, Mir6369, Mir6372, Mir6377, Mir6378, Mir6379, Mir6381, Mir6383, Mir6385, Mir6386, Mir6389, Mir6394, Mir6395, Mir6400, Mir6402,
Mir6404, Mir6405, Mir6410, Mir6413, Mir6414, Mir6419, Mir6420, Mir6538, Mir6539, Mir669g, Mir669j, Mir669n, Mir678, Mir681, Mir682, Mir686, Mir690, Mir691, Mir694, Mir695, Mir704, Mir705, Mir707, Mir709, Mir713,
Mir721, Mir761, Mir7j, mmu-let-7a-1-3p, mmu-let-7a-5p, mmu-let-7b-3p, mmu-let-7b-5p, mmu-let-7c-2-3p, mmu-let-7c-5p, mmu-let-7d-3p, mmu-let-7d-5p, mmu-let-7f-1-3p, mmu-let-7f-5p, mmu-let-7g-3p, mmu-let-7g-5p, mmu-let-7i-3p, mmu-let-7i-5p, mmu-miR-101a-3p, mmu-miR-101a-5p, mmu-miR-101b-3p, mmu-miR-101b-5p, mmu-miR-103-1-5p, mmu-miR-103-3p, mmu-miR-106a-3p, mmu-miR-106a-5p,
mmu-miR-107-3p, mmu-miR-107-5p, mmu-miR-1186a, mmu-miR-1186b, mmu-miR-1193-3p, mmu-miR-1193-5p, mmu-miR-1196-3p, mmu-miR-1196-5p, mmu-miR-1197-3p, mmu-miR-1197-5p, mmu-miR-1198-3p, mmu-miR-1198-5p, mmu-miR-124-3p, mmu-miR-124-5p, mmu-miR-1247-3p, mmu-miR-1247-5p, mmu-miR-125b-1-3p, mmu-miR-125b-2-3p, mmu-miR-125b-5p, mmu-miR-127-3p, mmu-miR-127-5p, mmu-miR-128-2-5p, mmu-miR-128-3p, mmu-miR-129-1-3p, mmu-miR-129-2-3p,
mmu-miR-129-5p, mmu-miR-130a-3p, mmu-miR-130a-5p, mmu-miR-130b-3p, mmu-miR-130b-5p, mmu-miR-133a-3p, mmu-miR-133a-5p, mmu-miR-134-3p, mmu-miR-134-5p, mmu-miR-135a-2-3p, mmu-miR-135a-5p, mmu-miR-136-3p, mmu-miR-136-5p, mmu-miR-139-3p, mmu-miR-139-5p, mmu-miR-141-3p, mmu-miR-141-5p, mmu-miR-143-3p, mmu-miR-143-5p, mmu-miR-144-3p, mmu-miR-144-5p, mmu-miR-145a-3p, mmu-miR-145a-5p, mmu-miR-146a-3p, mmu-miR-146a-5p,
mmu-miR-146b-3p, mmu-miR-146b-5p, mmu-miR-152-3p, mmu-miR-152-5p, mmu-miR-154-3p, mmu-miR-154-5p, mmu-miR-15a-3p, mmu-miR-15a-5p, mmu-miR-15b-3p, mmu-miR-15b-5p, mmu-miR-16-1-3p, mmu-miR-16-2-3p, mmu-miR-16-5p, mmu-miR-17-3p, mmu-miR-17-5p, mmu-miR-181b-2-3p, mmu-miR-181b-5p, mmu-miR-182-3p, mmu-miR-182-5p, mmu-miR-1839-3p, mmu-miR-1839-5p, mmu-miR-184-3p, mmu-miR-184-5p, mmu-miR-1843a-3p, mmu-miR-1843a-5p,
mmu-miR-1843b-3p, mmu-miR-1843b-5p, mmu-miR-185-3p, mmu-miR-185-5p, mmu-miR-187-3p, mmu-miR-187-5p, mmu-miR-188-3p, mmu-miR-188-5p, mmu-miR-1894-3p, mmu-miR-1894-5p, mmu-miR-1897-3p, mmu-miR-1897-5p, mmu-miR-18a-3p, mmu-miR-18a-5p, mmu-miR-18b-3p, mmu-miR-18b-5p, mmu-miR-190b-3p, mmu-miR-190b-5p, mmu-miR-1934-3p, mmu-miR-1934-5p, mmu-miR-194-1-3p, mmu-miR-194-5p, mmu-miR-1947-3p, mmu-miR-1947-5p, mmu-miR-1955-3p,
mmu-miR-1955-5p, mmu-miR-1957b, mmu-miR-1966-3p, mmu-miR-1966-5p, mmu-miR-196a-1-3p, mmu-miR-196a-2-3p, mmu-miR-196a-5p, mmu-miR-196b-3p, mmu-miR-196b-5p, mmu-miR-199b-3p, mmu-miR-199b-5p, mmu-miR-19a-3p, mmu-miR-19a-5p, mmu-miR-19b-1-5p, mmu-miR-19b-2-5p, mmu-miR-19b-3p, mmu-miR-1a-2-5p, mmu-miR-1a-3p, mmu-miR-1b-3p, mmu-miR-1b-5p, mmu-miR-200c-3p, mmu-miR-200c-5p, mmu-miR-204-3p, mmu-miR-204-5p, mmu-miR-205-3p,
mmu-miR-205-5p, mmu-miR-208a-3p, mmu-miR-208a-5p, mmu-miR-208b-3p, mmu-miR-208b-5p, mmu-miR-20a-3p, mmu-miR-20a-5p, mmu-miR-20b-3p, mmu-miR-20b-5p, mmu-miR-215-3p, mmu-miR-215-5p, mmu-miR-216a-3p, mmu-miR-216a-5p, mmu-miR-216b-3p, mmu-miR-216b-5p, mmu-miR-217-3p, mmu-miR-217-5p, mmu-miR-218-1-3p, mmu-miR-218-2-3p, mmu-miR-218-5p, mmu-miR-224-3p, mmu-miR-224-5p, mmu-miR-23b-3p, mmu-miR-23b-5p, mmu-miR-24-1-5p,
mmu-miR-24-3p, mmu-miR-26a-1-3p, mmu-miR-26a-2-3p, mmu-miR-26a-5p, mmu-miR-27b-3p, mmu-miR-27b-5p, mmu-miR-28a-3p, mmu-miR-28a-5p, mmu-miR-297a-3p, mmu-miR-297a-5p, mmu-miR-297b-3p, mmu-miR-297b-5p, mmu-miR-297c-3p, mmu-miR-297c-5p, mmu-miR-299a-3p, mmu-miR-299a-5p, mmu-miR-300-3p, mmu-miR-300-5p, mmu-miR-301a-3p, mmu-miR-301a-5p, mmu-miR-301b-3p, mmu-miR-301b-5p, mmu-miR-3058-3p, mmu-miR-3058-5p, mmu-miR-3060-3p,
mmu-miR-3060-5p, mmu-miR-3061-3p, mmu-miR-3061-5p, mmu-miR-3062-3p, mmu-miR-3062-5p, mmu-miR-3063-3p, mmu-miR-3063-5p, mmu-miR-3064-3p, mmu-miR-3064-5p, mmu-miR-3065-3p, mmu-miR-3065-5p, mmu-miR-3066-3p, mmu-miR-3066-5p, mmu-miR-3067-3p, mmu-miR-3067-5p, mmu-miR-3070a-3p, mmu-miR-3070a-5p, mmu-miR-3070b-3p, mmu-miR-3070b-5p, mmu-miR-3072-3p, mmu-miR-3073a-3p, mmu-miR-3073a-5p, mmu-miR-3075-3p, mmu-miR-3075-5p, mmu-miR-3076-3p,
mmu-miR-3076-5p, mmu-miR-3078-3p, mmu-miR-3078-5p, mmu-miR-3079-3p, mmu-miR-3079-5p, mmu-miR-3081-3p, mmu-miR-3081-5p, mmu-miR-3082-3p, mmu-miR-3082-5p, mmu-miR-3085-3p, mmu-miR-3085-5p, mmu-miR-3086-3p, mmu-miR-3088-3p, mmu-miR-3088-5p, mmu-miR-3089-3p, mmu-miR-3089-5p, mmu-miR-3090-3p, mmu-miR-3090-5p, mmu-miR-3093-3p, mmu-miR-3093-5p, mmu-miR-3096a-3p, mmu-miR-3096a-5p, mmu-miR-3096b-3p, mmu-miR-3096b-5p, mmu-miR-3097-3p,
mmu-miR-3097-5p, mmu-miR-3098-3p, mmu-miR-3098-5p, mmu-miR-30a-3p, mmu-miR-30a-5p, mmu-miR-30b-3p, mmu-miR-30b-5p, mmu-miR-30d-3p, mmu-miR-30d-5p, mmu-miR-3100-3p, mmu-miR-3100-5p, mmu-miR-3101-3p, mmu-miR-3101-5p, mmu-miR-3102-3p, mmu-miR-3102-3p.2-3p, mmu-miR-3102-5p, mmu-miR-3102-5p.2-5p, mmu-miR-3106-3p, mmu-miR-3106-5p, mmu-miR-3109-3p, mmu-miR-3109-5p, mmu-miR-3113-3p, mmu-miR-3113-5p, mmu-miR-320-3p, mmu-miR-320-5p,
mmu-miR-322-3p, mmu-miR-322-5p, mmu-miR-323-3p, mmu-miR-323-5p, mmu-miR-324-3p, mmu-miR-324-5p, mmu-miR-329-3p, mmu-miR-329-5p, mmu-miR-335-3p, mmu-miR-335-5p, mmu-miR-337-3p, mmu-miR-337-5p, mmu-miR-344-3p, mmu-miR-344-5p, mmu-miR-344c-3p, mmu-miR-344c-5p, mmu-miR-344e-3p, mmu-miR-344e-5p, mmu-miR-3471, mmu-miR-34c-3p, mmu-miR-34c-5p, mmu-miR-351-3p, mmu-miR-351-5p, mmu-miR-3544-3p, mmu-miR-3544-5p,
mmu-miR-3572-3p, mmu-miR-3572-5p, mmu-miR-361-3p, mmu-miR-361-5p, mmu-miR-362-3p, mmu-miR-362-5p, mmu-miR-363-3p, mmu-miR-363-5p, mmu-miR-365-1-5p, mmu-miR-365-3p, mmu-miR-369-3p, mmu-miR-369-5p, mmu-miR-374c-3p, mmu-miR-374c-5p, mmu-miR-376a-3p, mmu-miR-376a-5p, mmu-miR-376b-3p, mmu-miR-376b-5p, mmu-miR-376c-3p, mmu-miR-376c-5p, mmu-miR-377-3p, mmu-miR-377-5p, mmu-miR-379-3p, mmu-miR-379-5p, mmu-miR-380-3p,
mmu-miR-380-5p, mmu-miR-381-3p, mmu-miR-381-5p, mmu-miR-382-3p, mmu-miR-382-5p, mmu-miR-383-3p, mmu-miR-383-5p, mmu-miR-384-3p, mmu-miR-384-5p, mmu-miR-409-3p, mmu-miR-409-5p, mmu-miR-410-3p, mmu-miR-410-5p, mmu-miR-411-3p, mmu-miR-411-5p, mmu-miR-412-3p, mmu-miR-412-5p, mmu-miR-431-3p, mmu-miR-431-5p, mmu-miR-433-3p, mmu-miR-433-5p, mmu-miR-434-3p, mmu-miR-434-5p, mmu-miR-450a-1-3p, mmu-miR-450a-2-3p,
mmu-miR-450a-5p, mmu-miR-450b-3p, mmu-miR-450b-5p, mmu-miR-452-3p, mmu-miR-452-5p, mmu-miR-466a-3p, mmu-miR-466a-5p, mmu-miR-466b-3p, mmu-miR-466b-5p, mmu-miR-466c-3p, mmu-miR-466c-5p, mmu-miR-466d-3p, mmu-miR-466d-5p, mmu-miR-466e-3p, mmu-miR-466e-5p, mmu-miR-466g, mmu-miR-466h-3p, mmu-miR-466h-5p, mmu-miR-466l-3p, mmu-miR-466l-5p, mmu-miR-466n-3p, mmu-miR-466n-5p, mmu-miR-466p-3p, mmu-miR-466p-5p, mmu-miR-467a-3p,
mmu-miR-467a-5p, mmu-miR-467b-3p, mmu-miR-467b-5p, mmu-miR-467c-3p, mmu-miR-467c-5p, mmu-miR-467d-3p, mmu-miR-467d-5p, mmu-miR-467e-3p, mmu-miR-467e-5p, mmu-miR-485-3p, mmu-miR-485-5p, mmu-miR-487b-3p, mmu-miR-487b-5p, mmu-miR-489-3p, mmu-miR-489-5p, mmu-miR-490-3p, mmu-miR-490-5p, mmu-miR-491-3p, mmu-miR-491-5p, mmu-miR-494-3p, mmu-miR-494-5p, mmu-miR-495-3p, mmu-miR-495-5p, mmu-miR-496a-3p, mmu-miR-496a-5p,
mmu-miR-500-3p, mmu-miR-500-5p, mmu-miR-501-3p, mmu-miR-501-5p, mmu-miR-503-3p, mmu-miR-503-5p, mmu-miR-504-3p, mmu-miR-504-5p, mmu-miR-5097, mmu-miR-5105, mmu-miR-5109, mmu-miR-511-3p, mmu-miR-511-5p, mmu-miR-5129-3p, mmu-miR-5129-5p, mmu-miR-532-3p, mmu-miR-532-5p, mmu-miR-539-3p, mmu-miR-539-5p, mmu-miR-540-3p, mmu-miR-540-5p, mmu-miR-541-3p, mmu-miR-541-5p, mmu-miR-542-3p, mmu-miR-542-5p,
mmu-miR-543-3p, mmu-miR-543-5p, mmu-miR-544-3p, mmu-miR-544-5p, mmu-miR-5615-3p, mmu-miR-5615-5p, mmu-miR-5620-3p, mmu-miR-5620-5p, mmu-miR-5623-3p, mmu-miR-5623-5p, mmu-miR-5624-3p, mmu-miR-5624-5p, mmu-miR-5625-3p, mmu-miR-5625-5p, mmu-miR-5627-3p, mmu-miR-5627-5p, mmu-miR-582-3p, mmu-miR-582-5p, mmu-miR-592-3p, mmu-miR-592-5p, mmu-miR-615-3p, mmu-miR-615-5p, mmu-miR-6392-3p, mmu-miR-6392-5p, mmu-miR-6416-3p,
mmu-miR-6416-5p, mmu-miR-6418-3p, mmu-miR-6418-5p, mmu-miR-653-3p, mmu-miR-653-5p, mmu-miR-654-3p, mmu-miR-654-5p, mmu-miR-6540-3p, mmu-miR-6540-5p, mmu-miR-665-3p, mmu-miR-665-5p, mmu-miR-666-3p, mmu-miR-666-5p, mmu-miR-667-3p, mmu-miR-667-5p, mmu-miR-668-3p, mmu-miR-668-5p, mmu-miR-669a-3-3p, mmu-miR-669a-3p, mmu-miR-669a-5p, mmu-miR-669c-3p, mmu-miR-669c-5p, mmu-miR-669k-3p, mmu-miR-669k-5p, mmu-miR-669m-3p,
mmu-miR-669m-5p, mmu-miR-669o-3p, mmu-miR-669o-5p, mmu-miR-669p-3p, mmu-miR-669p-5p, mmu-miR-679-3p, mmu-miR-679-5p, mmu-miR-680, mmu-miR-684, mmu-miR-693-3p, mmu-miR-693-5p, mmu-miR-708-3p, mmu-miR-708-5p, mmu-miR-741-3p, mmu-miR-741-5p, mmu-miR-742-3p, mmu-miR-742-5p, mmu-miR-743a-3p, mmu-miR-743a-5p, mmu-miR-743b-3p, mmu-miR-743b-5p, mmu-miR-758-3p, mmu-miR-758-5p, mmu-miR-7b-3p, mmu-miR-7b-5p,
mmu-miR-802-3p, mmu-miR-802-5p, mmu-miR-871-3p, mmu-miR-871-5p, mmu-miR-872-3p, mmu-miR-872-5p, mmu-miR-874-3p, mmu-miR-874-5p, mmu-miR-877-3p, mmu-miR-877-5p, mmu-miR-879-3p, mmu-miR-879-5p, mmu-miR-883a-3p, mmu-miR-883a-5p, mmu-miR-9-3p, mmu-miR-9-5p, mmu-miR-92a-1-5p, mmu-miR-92a-2-5p, mmu-miR-92a-3p, mmu-miR-99a-3p, mmu-miR-99a-5p, Serpine2, Tnc
